Organism: Mus musculus
Source: Gene Ontology annotations
Aspect: biological process
Evidence codes: IGI genetic interaction; ISO sequence orthology

Genes annotated directly (2):
- Ccar2 (cell cycle activator and apoptosis regulator 2): involved in, ISO
- Hdac2 (histone deacetylase 2): acts upstream of or within, IGI with Hopx PMID:20833366

Further genes annotated to more specific terms (24):
- Bex4 (brain expressed X-linked 4)
- Bex6 (brain expressed family member 6)
- Brms1 (breast cancer metastasis-suppressor 1)
- Dr1 (down-regulator of transcription 1)
- Ep300 (E1A binding protein p300)
- Fry (FRY microtubule binding protein)
- Hdac6 (histone deacetylase 6)
- Kat14 (lysine acetyltransferase 14)
- Kat2a (K(lysine) acetyltransferase 2A)
- Kat2b (K(lysine) acetyltransferase 2B)
- Mapt (microtubule-associated protein tau)
- Mbip (MAP3K12 binding inhibitory protein 1)
- Ncor2 (nuclear receptor co-repressor 2)
- Ndn (necdin, MAGE family member)
- Nek3 (NIMA (never in mitosis gene a)-related expressed kinase 3)
- Nnmt (nicotinamide N-methyltransferase)
- Sgf29 (SAGA complex associated factor 29)
- Sirt1 (sirtuin 1)
- Tada2a (transcriptional adaptor 2A)
- Tada3 (transcriptional adaptor 3)
- Tppp (tubulin polymerization promoting protein)
- Wdr5 (WD repeat domain 5)
- Yeats2 (YEATS domain containing 2)
- Zzz3 (zinc finger, ZZ domain containing 3)

GO term: regulation of protein deacetylation
Any process that modulates the rate, frequency, or extent of protein deacetylation, the removal of an acetyl group from a protein amino acid. An acetyl group is CH3CO-, derived from acetic [ethanoic] acid.
Identifier: GO:0090311
Synonyms: regulation of protein amino acid deacetylation
Parent terms: is a regulation of protein modification process
Regulates: regulates protein deacetylation
Child terms with annotated genes: regulation of tubulin deacetylation (19); positive regulation of protein deacetylation (6)
